Gene set: SC-286 (CSK)
Species: Homo sapiens
Database: Harmonizome dataset NURSA Protein Complexes
Set type: protein complex
Association: protein-protein complex associations by identification of protein in complex recovered using IP-MS
Measurement: protein complex by immuno-precipitation followed by mass spectrometry

Genes (177):
ACTA1 ACTB ACTG2 ACTL6A ACTN4 ADSL AHNAK ALDOA API5 ARHGEF2 B3GLCT BEND6 BPIFB1 BRIP1 BTBD10 C4B CAPZA1 CCAR2 CCT2 CCT3 CCT8 CDC42BPA CDC42EP4 CDC5L COIL
COPZ1 CPD CROCC CSK CTTN DDX17 DDX39A DDX41 DDX5 DIDO1 DNAJA1 DSP DYNC1H1 EEF1A1 EEF1A2 EEF1G EIF2S1 EIF4A1 EIF4A2 ENO1 ETV6 F8A2 FANCB FHL3 FLNA
GAPDH GATAD2A GATAD2B GCN1 GMIP GPI GTF2I GTF2IRD2B GTF3C2 HCFC1 HDDC2 HIVEP2 HNRNPA1 HNRNPD HNRNPK HNRNPM HNRNPU HSP90AA1 HSP90AB1 HSPA1A HSPA1B HSPA2 HSPA4 HSPA5 HSPA6
HSPA8 HSPB1 HTT INTS2 IQGAP1 IRAG2 KCTD20 KHSRP KIAA1958 KNSTRN KNTC1 LDHA LMNA LTF MAD1L1 MATR3 MID1IP1 MKI67 MTA2 MTREX MYL6 NDRG1 NEMF NONO NPM1
NUCLEOLIN NUMA1 NUP107 NUP133 OGT OPTN PARP1 PBRM1 PCBP1 PCBP2 PCMT1 PCNA PFKL PFKM PFKP PGK2 PHGDH PKP3 PLEC POLDIP3 POLR1E PRDX1 PRDX2 PRMT5 PTBP1
PUF60 RAB11A RAB12 RAB5C RFC2 RFC3 RIF1 RNF214 RPL11 RPLP0 RPRD2 RPS3 RPS8 RUVBL1 RUVBL2 SALL4 SCAF8 SERPINB10 SF3B1 SF3B3 SFPQ SLK SLTM SMARCC1 SMARCE1
SP1 SPTAN1 TARDBP TBK1 TMPO TOP2A TOP2B TP53BP1 TPI1 TPR TRIM25 TRPM1 TUBA1C TUBA3E TUBB TUBB2A TUBB4B TUBB6 U2AF1 VIM WDR77 WRNIP1 YWHAG YWHAZ ZBTB24
ZBTB43 ZC3HAV1
